# MARK3 (microtubule affinity regulating kinase 3)

Organism: Homo sapiens
Source: KEA3, PTMsigDB library
Content: substrates from PTMsigDB

Substrates (5):
ARHGEF2, CDC25C, FEZ1, MEF2C, PPP1R2
